# Long-Olsen-Distelmaier syndrome

Organism: Homo sapiens
Source: GenCC gene-disease validity submissions

Genes (1):
- RRAGC (Ras related GTP binding C): strong (autosomal dominant, PanelApp Australia) PMID:27234373 PMID:33057194; moderate (autosomal dominant, G2P) PMID:27234373 PMID:37057673

Identifier: MONDO:0957960
